utilization of carbon source: decreased (trehalose)
Nakaseomyces glabratus CBS 138, Candida Genome Database phenotype annotations

Parent terms: is a utilization of carbon source: decreased

Genes whose perturbation gives this phenotype (1):
- SNF1 (AMP-activated serine/threonine-protein kinase catalytic subunit SNF1): null, haploid, classical genetics PMID:8945576
